Organism: Mus musculus
Source: Enrichr library Allen Brain Atlas
Set type: genes expressed above or below the brain average in a brain structure
Resource: http://www.brain-map.org/

Up-regulated or higher (301):
Abat, Acaca, Acly, Acp6, Adamts10, Agr3, Ak7, Akr1b1, Aldh5a1, Amigo2, Ampd3, Ankrd6, Antkmt, Apeh, Arhgap12, Arhgef15, Armc9, As3mt, Asb5, Ascc1, Asl, Atad3a, Atg2b, Atg9b, Atxn7l1,
Bace1, Bbx, Bcat1, C10ORF90, C14ORF166, C19ORF44, C4ORF46, Calcr, Carmil3, Castor2, Cbln4, Ccdc78, Ccl28, Cct4, Cdh22, Cdhr2, Cdhr4, Cds2, Cdyl2, Chd6, Chpf2, Cideb, Cited1, Clcn5, Clcnkb,
CMTM2, Cntn1, Cntnap3, Col1a2, Col25a1, Colgalt1, Cpa5, Crat, Crhr2, Crip3, Cryba2, Cspp1, Gip, Cthrc1, Cul4b, Cyp51, Dach1, Dbnl, Dcps, Ddc, Dennd1b, Dgkq, Dlec1, Dll1, Dnai3,
Dnajc12, Dnttip1, Dph3, Drc11, Dtna, Dynlt4, Elavl2, Elovl6, En1, Epas1, Erap1, Ero1a, Esr1, Esr2, Exoc4, Exoc5, Fam149a, Fam184a, Fam193a, Fam8a1, Fancl, Fbxo3, Fdft1, Fgd5, Fryl,
Gabra6, Gatad1, Gch1, Gp1bb, Gpc3, Gpc5, Grb10, Grip2, Gyg1, Haus4, Hcrtr1, Hdac3, Hdac6, Hk1, Hps1, Hspa12b, Hspe1, Htr1a, Htr1b, Icmt, Idh1, Idua, Ier3ip1, Ift46, Insig1,
Ints8, Irx4, Itgb2, Kcnk7, Kcns3, Klf11, L1cam, Lamp3, Lancl3, Lax1, Lctl, Lmf1, Lonp2, Lonrf3, Lrrc43, Lrrc46, Lsr, Ltbr, M6pr, Man2b2, Maoa, Maob, Mapk15, Marchf8, Mastl,
Mccc1, Mcrip1, Mepe, Mid2, Mospd2, Mrpl35, Mrps15, Mtg1, Mvd, Mvk, Mxd1, Myom3, NAT6, Ncam1, Ndufa2, Nme1, Nop10, Nop56, Npy2r, Nsdhl, Nsfl1c, Nsun3, Ntn3, Nubp2, Nxf1,
Or52d1, Osbpl9, P4htm, Pafah1b3, Pbx3, Pcdhac1, Pcdhac2, Pelo, Pfdn4, Pgap1, Pgm1, Pgrmc2, Phkg2, Pla2g3, Plekhg4, Pmm1, Podxl2, Poglut1, Ppargc1b, Ppp1r14c, Ppp1r16a, Prkcq, Prkn, Prmt2, Psma6,
Psmb1, Psme1, Ptov1, Tns1, Rabac1, Rac3, Raph1, Rbm4, Rcan2, Rcan3, Rgs2, Rhbdd1, Rimklb, Rit2, Rnf170, Rpap1, Rpl37a, Rps17, Rragb, Runx1, S100a10, Sanbr, Saxo4, Sc5d, Cd36,
Scrib, Sdf2, Sec24a, Sergef, Sfn, Sh2d7, Slc10a2, Slc10a4, Slc17a8, Slc18a2, Slc18a3, Slc19a3, Slc22a3, Slc5a7, Slc6a4, Slc72a1, Slc7a1, Slco3a1, Slit2, Smyd3, Snrpd2, Snx6, Sorcs1, Spag16, Spag4,
Spag6, Spg7, Srp19, Stard13, Stx3, Susd2, TAZ, Tet2, Timm17b, Tm4sf20, Tmco1, Tmem176b, Tmem41b, Tmx3, Tom1l2, Tph2, Tra2b, Tram1l1, Trappc5, Trim36, Trp53, Tspan6, Tsr2, Ttc12, Ttll8,
Tuba1a, Tubgcp3, Tulp3, Ubap2, Uck1, Ucn, Ugdh, Umod, Usp14, Usp9x, Vat1, Vit, Vwa5b1, Wnt16, Wnt5a, Xbp1, Xrcc3, Yars2, Zbtb2, Zbtb7b, Zdbf2, Zfc3h1, Zfp639, ZNF208, ZNF799,
Zw10

Down-regulated or lower (300):
Bhlha15, Tal2, Clrn1, Cldn18, Megf6, Crygd, Pola1, Rgr, Lum, Dnaaf19, Dolk, Il1a, Slc16a3, Fbxl18, Ppp1r3g, Hnrnpa2b1, Otoa, Peds1, Pbx1, Nlrp9b, Sh3tc1, Zdhhc12, Wbp2nl, Dmrt1, Brix1,
Ido2, Wee2, Gcc2, Rfc4, Bet1l, Ermap, C17ORF99, Lox, ZNF502, Gbp4, Sp6, Wdr41, Yipf7, Gpr3, Rnase10, Or52j3, Amdhd2, Ccdc12, Ddit4l, Tssk2, Itga5, Prmt6, Pros1, Actn2, Acp2,
Sds, Fscn3, Ftsj1, Nalcn, Dctpp1, Myh3, Otop3, Siglecl1, Hsd3b2, Reep4, Gnrhr, Dnm2, F2, Slc17a3, Syngr4, Guca2a, Tm9sf1, Ccdc125, Brpf3, Or13g1, Ptgr1, Muc20, Guca2b, Gpr15, Matn4,
C2ORF80, Ifrd2, Cryz, Commd5, Isx, Ccn5, Acot1, Tssk3, Ankrd22, Gypc, Gtf3a, LOC100129520, Jmjd8, Sycp1, Krt36, Usp1, Ppp1r3a, Il17rd, Ddx46, Slc39a8, Or5a1, Tsga13, Cox7a1, Orc1, Gtsf1l,
C1ORF111, Il18, Tent5d, Prr5, Hfe, C1ORF53, Ifi204, Klf10, Mfap2, Itprid1, Slc15a2, Cstf2t, Sost, Chrng, Heyl, Spz1, Tgm1, Myo1f, Tnfsf4, Necap2, Asb10, Tm7sf2, Tssk4, Pkd1l3, Gpx6,
Faf1, A1cf, Ppp1r3b, Kcna10, Slc4a11, Pkhd1, Clhc1, Stra6, Lyrm2, Trdmt1, Cd7, Tmem220, Rfx2, Lipi, Tox3, Lenep, C9ORF152, Antxrl, Fbp1, Hsd3b1, Or4k1, Aadat, Cdc45, Pawr, Serpina6,
Fbxo6, Il1rap, Rbmx2, Cetn1, Hoxc5, Zdhhc11, Lect2, ZNF627, Tnni2, C10ORF32, Mpg, Kcns2, Tcl1, Ugt2a3, Tmem164, Orc5, Phkg1, Fcmr, Tcap, Smo, Fadd, Rpa3, Snupn, Tbx19, Lcn8,
Mgam, Rcn3, CYP4A22, Ccdc122, Ccdc73, Cfd, Glis1, Satl1, Pard3b, Acap1, Adra2a, Nmrk1, ZNF705A, Esrp2, Larp4b, Adamts15, Riiad1, Mad2l2, Eif2b2, Sack1e, Met, Eif4ebp2, Cysltr2, Oxgr1, Serpinb9,
Slc16a10, Apof, Blvrb, C1ORF194, Slc25a45, Cyb5r2, Icam2, Rnf213, Mtx1, Il24, Ankar, Insrr, Duoxa2, Cdc20, Foxo1, Mocs3, Sil1, Ctsw, Abhd16b, Ecm2, Alpi, Papolb, Yod1, Sult1b1, Il17b,
Adamts13, Blm, Gdnf, Mettl22, Zbtb8a, Oas2, Rtkn2, Sult2b1, Yipf4, Nat8, Pop1, Cdkl3, Parp9, F10, Epo, Anpep, Smarce1, Ube2w, Krt31, C8ORF74, Il31ra, Fbxl20, ZNF14, OR11A1, Lipm,
Atp23, Mtif3, C14ORF79, Pxk, Nrn1l, Sfxn2, Hoxb3, Prss23, Polr1f, Ly96, Fancb, Maml3, Igf2bp2, Zfp46, Fam98a, Jrk, CXORF57, Zbtb8b, Atp7a, C15ORF48, Haus7, Atf7ip2, Arsj, Sorcs2, Tgm6,
Zcchc24, Six6, Il25, Ms4a1, Sec14l3, C1ORF146, Slc38a11, DAZ2, Serpina10, Nmi, Itk, Xrcc2, Cd22, Inpp5d, Mrgprx2, Rab40b, C2ORF73, Nipal1, Fndc7, Tex13b, Glipr2, Ldb2, Nanp, Nudt13, Itih2

Set: periventricular mantle of isBM
